Organism: Homo sapiens
Source: PTMsigDB
Category: kinase substrate sites from in vitro kinase-to-phosphosite screens

Substrates and sites (146):
- WDR44 (WD repeat domain 44): T94
- MKI67 (marker of proliferation Ki-67): S308
- SQSTM1 (sequestosome 1): S272
- LASP1 (LIM and SH3 protein 1): T104
- RIOK3 (RIO kinase 3): S8
- RPRD2 (regulation of nuclear pre-mRNA domain containing 2): S928
- GATAD2A (GATA zinc finger domain containing 2A): S100; S114
- AKT1S1 (AKT1 substrate 1): S82
- PSMA4 (proteasome 20S subunit alpha 4): S13
- PABIR2 (PABIR family member 2): S115; T112
- RPS20 (ribosomal protein S20): T6; T9
- LMNB1 (lamin B1): S23; T20
- CNOT2 (CCR4-NOT transcription complex subunit 2): S242; T246
- RECQL (RecQ like helicase): S64
- NACA (nascent polypeptide associated complex subunit alpha): T159
- AHNAK (AHNAK nucleoprotein): S41; T4100; T3716; T4564
- PAFAH1B3 (platelet activating factor acetylhydrolase 1b catalytic subunit 3): T12
- AKAP12 (A-kinase anchoring protein 12): S181
- SRRM2 (serine/arginine repetitive matrix 2): S1320; S1329
- NASP (nuclear autoantigenic sperm protein): T326
- SUGP1 (SURP and G-patch domain containing 1): S409; S411
- TFG (trafficking from ER to golgi regulator): S197
- GATAD2B (GATA zinc finger domain containing 2B): S135; T120
- RPS6KA3 (ribosomal protein S6 kinase A3): S715
- RAN (RAN, member RAS oncogene family): S150
- NUDC (nuclear distribution C, dynein complex regulator): S139
- ATXN2L (ataxin 2 like): S111; S559
- KARS1 (lysyl-tRNA synthetase 1): S596
- CIAPIN1 (cytokine induced apoptosis inhibitor 1): T123
- LARP1 (La ribonucleoprotein 1, translational regulator): T692
- H1-2 (H1.2 linker histone, cluster member): S2; T4
- PACSIN3 (protein kinase C and casein kinase substrate in neurons 3): T324; T326
- AFAP1 (actin filament associated protein 1): S264
- EIF3G (eukaryotic translation initiation factor 3 subunit G): T190
- GYS1 (glycogen synthase 1): S663; T657
- CCDC86 (coiled-coil domain containing 86): S80
- CLNS1A (chloride nucleotide-sensitive channel 1A): T223
- KHSRP (KH-type splicing regulatory protein): S181; T100
- DCTN1 (dynactin subunit 1): T91
- TBC1D5 (TBC1 domain family member 5): S539
- HNRNPD (heterogeneous nuclear ribonucleoprotein D): T193
- HNRNPH1 (heterogeneous nuclear ribonucleoprotein H1): T107
- TKT (transketolase): S548
- JPT2 (Jupiter microtubule associated homolog 2): S97
- SNW1 (SNW domain containing 1): S224; S232
- TRAFD1 (TRAF-type zinc finger domain containing 1): S327; S479; T323
- EPRS1 (glutamyl-prolyl-tRNA synthetase 1): T737; T898
- KPNB1 (karyopherin subunit beta 1): S12
- FOXK1 (forkhead box K1): T436
- UNG (uracil DNA glycosylase): T51
- NQO1 (NAD(P)H quinone dehydrogenase 1): S82
- KPNA2 (karyopherin subunit alpha 2): S88; S62
- NHERF1 (NHERF family PDZ scaffold protein 1): S280
- GIT1 (GIT ArfGAP 1): S362
- ACTN4 (actinin alpha 4): T615
- PSMC5 (proteasome 26S subunit, ATPase 5): T101
- YAP1 (Yes1 associated transcriptional regulator): S251; S313; T119
- NAP1L4 (nucleosome assembly protein 1 like 4): S12
- DYNC1LI1 (dynein cytoplasmic 1 light intermediate chain 1): S516; T515
- HIBADH (3-hydroxyisobutyrate dehydrogenase): S88
- MACF1 (microtubule actin crosslinking factor 1): S4136
- DUS3L (dihydrouridine synthase 3 like): S277
- ALDOA (aldolase, fructose-bisphosphate A): T119
- FIP1L1 (factor interacting with PAPOLA and CPSF1): T420
- SEPHS1 (selenophosphate synthetase 1): T316
- LDHA (lactate dehydrogenase A): T309
- GORASP2 (golgi reassembly stacking protein 2): S368; S373; S383
- CAPZB (capping actin protein of muscle Z-line subunit beta): S207
- FUBP1 (far upstream element binding protein 1): S140
- PXN (paxillin): S106
- CTNNA1 (catenin alpha 1): S668
- PLIN3 (perilipin 3): S91
- PALM2AKAP2 (PALM2 and AKAP2 fusion): S383
- NDRG3 (NDRG family member 3): S272
- CKB (creatine kinase B): T35
- COLGALT1 (collagen beta(1-O)galactosyltransferase 1): S616
- PPP1R35 (protein phosphatase 1 regulatory subunit 35): S47; S52
- KLC2 (kinesin light chain 2): S368
- IRF2BP2 (interferon regulatory factor 2 binding protein 2): S460
- WNK1 (WNK lysine deficient protein kinase 1): S1785
- NME1 (NME/NM23 nucleoside diphosphate kinase 1): S125
- STMN1 (stathmin 1): S38
- SFN (stratifin): S216
- ACIN1 (apoptotic chromatin condensation inducer 1): S525
- CTTN (cortactin): S282; S417; T399; T401
- RPLP2 (ribosomal protein lateral stalk subunit P2): S79; S86
- SHMT2 (serine hydroxymethyltransferase 2): S396; T399
- DBN1 (drebrin 1): T346
- PAICS (phosphoribosylaminoimidazole carboxylase and phosphoribosylaminoimidazolesuccinocarboxamide synthase): S27
- PPA2 (inorganic pyrophosphatase 2): S317
- NUCLEOLIN (nucleolin multifunctional protein): S563
- P4HB (prolyl 4-hydroxylase subunit beta): S88
- RPS3 (ribosomal protein S3): S224; T220; T221; T242
- RPL12 (ribosomal protein L12): S165
- DDI2 (DDI proteasomal shuttling factor 2): S106; T104
- YBX3 (Y-box binding protein 3): S201
- UBR4 (ubiquitin protein ligase E3 component n-recognin 4): S178; S181
- TPI1 (triosephosphate isomerase 1): S80; T76; T176; T178
- MDC1 (mediator of DNA damage checkpoint 1): S793
- ANXA2 (annexin A2): S22; T19
- BBLN (bublin coiled coil protein): S82
- CAD (carbamoyl-phosphate synthetase 2, aspartate transcarbamylase, and dihydroorotase): S1038
- PLEKHA5 (pleckstrin homology domain containing A5): S919
- RBBP4 (RB binding protein 4, chromatin remodeling factor): T144
- PRRC2C (proline rich coiled-coil 2C): T1980
- RPL11 (ribosomal protein L11): T43; T46
- ATF2 (activating transcription factor 2): T69; T71
- SMC4 (structural maintenance of chromosomes 4): S22
- NSUN2 (NOP2/Sun RNA methyltransferase 2): S716
- KIF1B (kinesin family member 1B): T601
- FAM120A (family with sequence similarity 120 member A): S944
- PPA1 (inorganic pyrophosphatase 1): S250; T246
- PSMF1 (proteasome inhibitor subunit 1): S153
- ATF7 (activating transcription factor 7): T51; T53
- NCOR2 (nuclear receptor corepressor 2): S2048; S2052
- MYL6 (myosin light chain 6): T22
- NAP1L1 (nucleosome assembly protein 1 like 1): T62; T64
- MARCKS (myristoylated alanine rich protein kinase C substrate): S81; S26
- BAG3 (BAG cochaperone 3): S377
- SRPRB (SRP receptor subunit beta): S257
- NIFK (nucleolar protein interacting with the FHA domain of MKI67): T234; T238
- PDLIM1 (PDZ and LIM domain 1): S133; S90; T128
- ANKRD17 (ankyrin repeat domain 17): S1793; S1794
- CCT2 (chaperonin containing TCP1 subunit 2): S143
- EEF1D (eukaryotic translation elongation factor 1 delta): S71; T73
- SPAG7 (sperm associated antigen 7): S158
- HSPD1 (heat shock protein family D (Hsp60) member 1): T105
- PGM2L1 (phosphoglucomutase 2 like 1): S175
- CHERP (calcium homeostasis endoplasmic reticulum protein): S823
- ANXA1 (annexin A1): S170; S34; S37
- HNRNPDL (heterogeneous nuclear ribonucleoprotein D like): S122; T125
- PRKDC (protein kinase, DNA-activated, catalytic subunit): T2649
- HNRNPF (heterogeneous nuclear ribonucleoprotein F): S104; S107
- CNOT12 (CCR4-NOT transcription complex subunit 12): S1029; S504; S601; T501
- BTF3 (basic transcription factor 3): T182
- NUP50 (nucleoporin 50): S221
- CLTA (clathrin light chain A): S124
- HNRNPK (heterogeneous nuclear ribonucleoprotein K): S260
- ENO1 (enolase 1): S263
- PABIR1 (PP2A Aalpha (PPP2R1A) and B55A (PPP2R2A) interacting phosphatase regulator 1): S143; S147
- PSMD12 (proteasome 26S subunit, non-ATPase 12): S315
- Q9H3K6: T76
- KIT (KIT proto-oncogene, receptor tyrosine kinase): S939
- GAGE12F (G antigen 12F): T40
- NIBAN2 (niban apoptosis regulator 2): S678; S679; S683; S628; S633
- HSP90B1 (heat shock protein 90 beta family member 1): S552; S439

Kinase: MAPK11 (mitogen-activated protein kinase 11)
